Gene set: PLS3-AS1
Species: Homo sapiens
Database: Enrichr library lncHUB lncRNA Co-Expression
Set type: genes whose expression correlates most with the named gene across public RNA-seq samples
Resource: https://amp.pharm.mssm.edu/lnchub/

Genes (100):
ABCB5, ABCD1, ACCSL, AFG3L2, ALX1, ANXA1, ASB11, ATP1A1, AVPI1, BCL2L13, C10orf90, C5orf22, CA14, CABLES1, CAPN3, CDK2, CLCN7, DERA, DNAJB7, DPH6, DUSP3, ENOX2, FAHD2A, FBXO7, FMN1,
FMO4, FMR1, GAPDHS, GLMP, GPAT3, GPR143, GSTO1, HACD1, HACL2, HEXA, HIBADH, HPS5, IKBKG, ILRUN, IRF4, ITGB1BP1, KIFC3, KLHL21, KNG1, LAMP2, LURAP1, LYPLAL1, MAPDA, MITF, MLANA,
MLIP, MOSPD1, MSANTD3, MTHFD1, MYO10, NAV2, NKRF, NNT, NOAZFP, NUDT7, OR7A5, OSTM1, PACSIN2, PARVB, PAX3, PIGY, PIR, PLS3, PMEL, PNPLA3, R3HCC1L, RAB38, RENBP, RGS20, ROPN1B,
RTTN, SATL1, SLC24A5, SLC25A13, SLC3A2, SLC43A3, SLC6A15, SLC7A5, SMIM12, SNX8, SOX10, ST3GAL4, ST3GAL6, STEEP1, TANGO2, TANGO6, TFAP2A, TMEM117, TRPM1, TYR, TYRP1, VAMP7, WBP2NL, ZCCHC9, ZNF367
